Organism: Rattus norvegicus
Source: Rat Genome Database disease ontology annotations
Evidence codes: IEP expression pattern; ISO sequence orthology

Genes annotated directly (73):
- Abcb1a (ATP binding cassette subfamily B member 1A): disease progression, ISO PMID:19879256
- Adam28 (ADAM metallopeptidase domain 28): disease progression, ISO PMID:19549921
- Adgrb1 (adhesion G protein-coupled receptor B1): disease progression, ISO PMID:25376607
- Ager (advanced glycosylation end product-specific receptor): ISO PMID:22366088
- Akt1 (AKT serine/threonine kinase 1): ISO PMID:18392055
- Anxa1 (annexin A1): ISO PMID:18776816 | treatment, ISO PMID:19171478
- Anxa2 (annexin A2): treatment, ISO PMID:19171478
- Ar (androgen receptor): severity, ISO PMID:16075292
- Areg (amphiregulin): ISO PMID:11523048
- Arpc2 (actin related protein 2/3 complex, subunit 2): ISO PMID:21136934
- Atf4 (activating transcription factor 4): ISO from CTD PMID:14604972
- Atm (ATM serine/threonine kinase): ISO from ClinVar PMID:11606401
- Aurka (aurora kinase A): ISO PMID:14693746
- Bag1 (BAG cochaperone 1): ISO from CTD PMID:19066611
- Brca1 (BRCA1, DNA repair associated): ISO from ClinVar PMID:20104584
- Brca2 (BRCA2, DNA repair associated): ISO from ClinVar PMID:11927503
- Brms1 (BRMS1, transcriptional repressor and anoikis regulator): disease progression, ISO PMID:15592684
- Ccl5 (C-C motif chemokine ligand 5): ISO PMID:18790652
- Ccnd3 (cyclin D3): severity, ISO PMID:11329139
- Cd274 (CD274 molecule): ISO from CTD PMID:16611412
- Cd44 (CD44 molecule): disease progression, ISO PMID:17059779
- Cdh1 (cadherin 1): ISO from CTD PMID:17660459
- Cdkn2a (cyclin-dependent kinase inhibitor 2A): ISO PMID:17383681
- Cdkn2a_v1: ISO PMID:17383681
- Cdkn2a_v2: ISO PMID:17383681
- Cldn4 (claudin 4): ISO from CTD PMID:19142967
- Clu (clusterin): ISO PMID:10934144
- Crkl (CRK like proto-oncogene, adaptor protein): disease progression, ISO PMID:23686806
- Csnk1e (casein kinase 1, epsilon): ISO PMID:14871824
- Dlg1 (discs large MAGUK scaffold protein 1): ISO PMID:14871824
- Ebag9 (estrogen receptor binding site associated antigen 9): ISO PMID:11742495
- Erbb2 (erb-b2 receptor tyrosine kinase 2): ISO from CTD PMID:28235801
- Ezh2 (enhancer of zeste 2 polycomb repressive complex 2 subunit): ISO PMID:14532106
- Fgd1 (FYVE, RhoGEF and PH domain containing 1): ISO PMID:19141649
- Fhit (fragile histidine triad diadenosine triphosphatase): ISO PMID:12231533
- Foxc1 (forkhead box C1): disease progression, ISO PMID:21424368
- Hif1a (hypoxia inducible factor 1 subunit alpha): ISO PMID:16080559
- Hoxb7 (homeo box B7): ISO PMID:17018609
- Hsd17b1 (hydroxysteroid (17-beta) dehydrogenase 1): severity, ISO PMID:10682658
- Il13 (interleukin 13): ISO PMID:22135852
- Il18 (interleukin 18): ISO PMID:21263407
- Inha (inhibin subunit alpha): ISO PMID:15583806
- Jup (junction plakoglobin): disease progression, ISO PMID:16610682
- Kiss1 (KiSS-1 metastasis-suppressor): disease progression, ISO PMID:15592684
- Kit (KIT proto-oncogene receptor tyrosine kinase): severity, ISO PMID:16721362
- Map2k4 (mitogen activated protein kinase kinase 4): disease progression, ISO PMID:15592684
- Met (MET proto-oncogene, receptor tyrosine kinase): severity, ISO PMID:10590366
- Mier3 (MIER family member 3): ISO PMID:22993404
- Mmp13 (matrix metallopeptidase 13): disease progression, ISO PMID:11585740
- Ncoa4 (nuclear receptor coactivator 4): ISO PMID:11561770
- Nefl (neurofilament light chain): ISO PMID:8814452
- Nherf1 (NHERF family PDZ scaffold protein 1): ISO from CTD PMID:28235801
- Ntrk3 (neurotrophic receptor tyrosine kinase 3): ISO PMID:20802235
- Pcna (proliferating cell nuclear antigen): severity, ISO PMID:8102204
- Pold1 (DNA polymerase delta 1, catalytic subunit): ISO from ClinVar PMID:25741868
- Prkci (protein kinase C, iota): disease progression, ISO PMID:18538170
- Ptger1 (prostaglandin E receptor 1): ISO from CTD PMID:11751431
- Ptgs2 (prostaglandin-endoperoxide synthase 2): ISO from CTD PMID:21153458
- Rad50 (RAD50 double strand break repair protein): ISO PMID:14511253
- Rad54l (RAD54 like): ISO from ClinVar
- Runx3 (RUNX family transcription factor 3): disease progression, ISO PMID:18256927
- Serpinb5 (serpin family B member 5): ISO from CTD PMID:19944674
- Smad4 (SMAD family member 4): ISO from CTD PMID:20565773
- Snta1 (syntrophin, alpha 1): ISO from ClinVar PMID:20009079
- Socs1 (suppressor of cytokine signaling 1): ISO PMID:12888825
- Socs2 (suppressor of cytokine signaling 2): ISO PMID:12888825
- Socs3 (suppressor of cytokine signaling 3): ISO PMID:12888825
- Sod2 (superoxide dismutase 2): ISO from CTD PMID:23964924
- Tmbim6 (transmembrane BAX inhibitor motif containing 6): disease progression, IEP PMID:17054309
- Ubr5 (ubiquitin protein ligase E3 component n-recognin 5): ISO PMID:14871824
- Vegfc (vascular endothelial growth factor C): disease progression, ISO PMID:19885590
- Wif1 (Wnt inhibitory factor 1): ISO PMID:14517837
- Xrcc1 (X-ray repair cross complementing 1): susceptibility, ISO PMID:18752184

Shown not to apply (1):
- Cav1 (caveolin 1): no association, ISO PMID:21909981

Disease: invasive ductal carcinoma
A breast ductal carcinoma that is characterized by infiltration into the fibrous or fatty tissue of the breast outside of the duct where it originated.
Identifier: DOID:3008
Synonyms: ductal adenocarcinoma; infiltrating ductal carcinoma of breast; infiltrating duct carcinoma; infiltrating duct carcinoma of breast; infiltrating duct carcinomas; invasive breast ductal carcinoma
Parent terms: is a breast ductal carcinoma
